# ZNF557 (zinc finger protein 557)

Organism: Homo sapiens
Source: ChEA3 tissue library, all tissues
Content: genes co-expressed with the factor in samples of this tissue

Co-expressed genes (300):
ZNF414, SLC60A2P1, RP11-354K4.1, PCDHB1, CTD-2521M24.4, MARCKSL1P2, NOG, SHOX, RP11-628J14.1, RP11-484L7.1, SAG, HNRNPA1P54, KLLN, RP11-38O23.4, PDZD7, ZNF688, PGBD4, PLEKHA3, RP11-307A17.2, ZNF891, MOGAT3, SLC25A45, LPIN3, TCF23, ZBTB8B,
CNR2, MARVELD2, CEP43, GSTO2, ZBTB8A, RP11-24B13.2, SCAND2P, BTN3A2, AC000367.1, FAM124A, CA5A, CHST5, TRIM73, BPNT1, RP11-154D6.2, ZNF793, SRGAP1, SPATA4, C2orf92, ZNF26, NTNG1, RPSAP48, SENP5, MYO15A, RP11-229P13.2,
USP8, BTBD7P1, SLITRK5, AP4S1, USHBP1, BMPR1B, MTHFD2P1, RNF122, RIC3, MPV17L, ZNF347, RP11-358L22.2, RSKR, LIPH, SPATA17, STPG1, ASB3, ZNF527, CHST12, HTATSF1P1, OLA1P3, TMEM213, ZNF713, NABP1, RAD52,
TSLIG3C, MORN3, CRPPA, APOBEC3D, CRX, RP3-499B10.3, MIX23, MIXL1, IBA57, RP1-34L19.1, HS3ST1, SLITRK2, RP11-10O17.1, C2orf81, NUBPL, TSLIG1, CYB5R5, ALG14, HCAR1, GPALPP1, MLLT3, GPLD1, P2RX5-TAX1BP3, CMB9-22P13.1, RHD,
CCDC122, SLC25A16, KB-1980E6.2, DMAC2L, LRTM1, AVL9, YWHAQP5, FOXP1, RP11-455G16.1, RAB12, SCLY, AC156455.2, RASGEF1B, RP11-617J18.1, RNF150, RPS6KA6, OSBPL6, VDAC1P8, PDE6A, PHC3, BCAS4, RP5-928E24.4, TRIM72, EXOSC6, KCNJ2,
XPNPEP3, PKD1L2, ZNF568, ZNF382, NEK8, NUGGC, WTIP, AC006509.7, NPFFR1, NCMAP, SFI1, ZNF70, Z97634.3, GANC, CACNA1A, VRK3, LHFPL5, PIAS2, APOOL, RP11-111M22.2, ZNG1E, ZNF674, F2RL3, RP11-15G8.1, NOVA2,
RILPL1, ZBTB25, LRRC37A, EMX2, SCIN, PLD5, C4orf36, FBXO48, RAD54L2, ZNF397, TMEM68, ZNF774, MCF2L2, CFAP92, OPRD1, CPEB1, HINFP, TFAP4, ZNF99, ZNF665, ADGRD2, SLC25A48, DNASE1, SLC35E3, CEACAM22P,
RP11-347C12.3, YIPF4, SFXN2, ZNF500, MPLKIP, ZNF493, RP11-113I24.1, NEUROD1, FAM221A, RP11-93O17.2, RPLP0P2, RPS6KA5, ASPA, TRMT10B, DNMT3A, H4C15, HTN1, KCNG4, C5AR2, RP5-1000K24.2, FAAP24, SCRG1, AC073065.3, GTF2IRD2, LRRC69,
AC016712.1, GBP1P1, SUZ12P1, NEUROD2, RP11-2I17.1, CTC-281F24.3, ZC3H8, CTC-543D15.1, MEMO1, HYKK, OR7D2, KCNMB1, AC067940.1, PPP5D1P, AC110926.4, CATSPERG, GRM6, NIFKP4, PTGIR, INO80C, PLAG1, ZNF7, RP11-286N22.8, CCDC30, GABPB2,
SLC9A4, ACOT11, MYO3B, RPL32P3, FAM228B, PCDHGA8, CABP4, RP11-346I3.2, EYS, LYPD4, PCDHA4, RP11-153M7.3, CFAP69, GPR83, PDGFA, ZNF556, AGO3, MAS1, KCNJ3, ARHGEF26, ZNF431, COA8, LIN52, BROX, AP006285.1,
AP006285.2, LRRC74B, ZNF264, MEIOC, ZNF578, RPP14, RP11-74M13.4, RNFT2, RP11-454F8.2, KCTD19, RP11-179A10.2, TNFSF13B, OPA3, HELB, THAP5, HMGN1P14, SEC14L6, ATAD3C, AFMID, CYSLTR1, SLITRK4, TMEM266, ZNF850, ZNF785, CTD-2062F14.2,
CRB1, STRC, SLC36A2, C1orf174, KCNV1, TCEANC2, CRYBB2P1, ZNG1C, RNF152, RP11-44D5.1, DBP, IZUMO2, MDM4, CDKL5, TLCD2, SYT14, PTGES3L, RPL12P38, DOCK8-AS1, CATSPER2, EML6, MTFMT, ZNF814, ZNF483, FAM227A
